regulation of mitochondrion organization
Xenopus tropicalis, Gene Ontology annotations

Any process that modulates the frequency, rate or extent of a process involved in the formation, arrangement of constituent parts, or disassembly of a mitochondrion.

Identifier: GO:0010821
Synonyms: regulation of mitochondrion organisation
Parent terms: is a regulation of organelle organization
Regulates: regulates mitochondrion organization
Child terms with annotated genes: regulation of mitochondrial fusion (2); regulation of mitochondrial fission (7); regulation of release of cytochrome c from mitochondria (6); regulation of mitochondrial outer membrane permeabilization involved in apoptotic signaling pathway (2); positive regulation of mitochondrial DNA metabolic process (1); regulation of cristae formation (1)
Aspect: biological process
Evidence codes: IBA biological aspect of ancestor; IEA electronic annotation

Genes annotated directly (3):
- atp13a2 (ATPase cation transporting 13A2): acts upstream of or within, IEA | involved in, IBA
- pde2a (phosphodiesterase 2A): involved in, IBA
- sirt7 (sirtuin 7): acts upstream of or within, IEA

Further genes annotated to more specific terms (19):
bid fam162a LOC101732341 LOC116412398 marchf5 mff micu1 mief1 mief2 mllt11 mpv17l mul1 pgam5 plscr3 plscr4 slc35f6 ssbp1 vat1 yme1l1
